105KC
Homo sapiens, Harmonizome dataset Klijn et al., Nat. Biotechnol., 2015 Cell Line Gene Expression Profiles

cell line derived from cartilage (Klijn et al., Nat. Biotechnol., 2015)

Set type: cell line
Association: gene-cell line associations by differential expression of gene across cell lines
Measurement: gene expression by RNA-seq

High expression (587):
ENTREP3, DNAH10, SPACDR, CATSPER1, HAUS6, ATP2B1, PER1, DRD4, ATP2B1-AS1, STEAP3, STAB2, MVB12A, ITGA5, NLGN2, LPIN2, LOC100652999, LIX1L, ITGA10, SCAMP3, PRECSIT, PC, HOXC6, PLIN3, ACSBG1, ATF7,
METTL27, NT5DC3, AP2S1, B4GALNT1, OGFOD3, NPC1, CCNB3, MAMSTR, EFNB2, AZIN2, THBS3, DYNC1H1, PNPLA6, MXRA8, OCEL1, CD68, BABAM1, GRIN3B, ANTXR2, VCL, STUB1, GJC2, CHRNE, C1QL1, ADPRS,
SLC30A3, TTC31, RTN4, NUDT17, TULP3, FHAD1, MRI1, PIP5KL1, XAB2, BACE1-AS, GCGR, TMED1, RCN3, TBC1D4, SCART1, EHBP1L1, C8G, SLC9D1, QPCTL, MTMR11, MORN4, TBC1D8, DUBR, BACE1, ERRFI1,
TMEM50A, HNRNPCL1, NR2F1, CORIN, TGFB1, C19orf25, C1orf54, IRF2BP1, RAD54L, FUZ, MAP4, ARL2, TPM3, RAB31, AKR7A2, ZNF446, B3GAT3, A4GALT, RFX1, CDK20, HK1, KLF6, BTBD19, CARS2, BOLA1,
LYPLA2, UBR4, MARVELD1, DVL2, LOC100506499, TRIM54, ADAMTS4, UCN, LOC649330, LTBP4, CSPG4, P3H3, S100A3, AP1M1, C17orf107, TUBG2, PMM1, TMEM107, LOC100289097, HSD11B1L, RUSC1, EIF2B2, PNPLA2, MAP3K7, AAAS,
PIAS3, MAPK12, USP4, TNFSF12, NOTCH4, BBS2, ASAP3, ESYT1, PRSS53, SKIC2, HSPB6, EXTL2, DOK1, HIF1A, POLL, CNTLN, WDR13, RUVBL2, LRRC37A6P, CCDC50, RNH1, ADAM17, BAIAP3, ARL2-SNX15, HCFC1R1,
GCN1, CUL7, ZBTB17, TNS2, SUN2, LRRC73, PSMB4, MTX1, RACGAP1, PROSER3, ALDOC, LYG2, DCDC2B, ROM1, MMS19, DDTL, AGBL5, SLC26A10P, VIPAS39, SEC24C, MZT1, HPX, TRAF7, DPH3P1, PSRC1,
MYO15A, EMC1, DDT, NPR2, HCN2, TARBP2, LINC01140, USP19, HDAC10, SLC25A22, FOCAD, PSME4, PDPR, PFN1, RASA1, WDR54, ENKD1, BCKDK, CZIB, TM4SF19-DYNLT2B, IGF2R, VKORC1, SNAPC2, RNF167, ZBTB12,
TAF10, PTPRG, CENPA, NCDN, TM4SF19, SZRD1, EPOR, ZNF385C, CCR10, CTDNEP1, CYB5R3, LAG3, GMPR2, GPS2, PSMD4, PTPRS, LOC642852, RFNG, TPSG1, SEMA4F, DCST1, LOC100505942, E2F7, S100A4, RNPEP,
TMEM266, FBF1, CTSB, SIX5, SRPRA, SF3B4, ABHD15, SBF2, SLC17A7, FAM234A, LOC100506634, NRP1, MOGS, MCTP1, P3H4, NOTCH2, REP15, DOC2A, M6PR, ARFGAP3, SNHG28, KLHL29, NBAS, LINC01011, TMEM223,
JMJD8, TGFBR3, TRMT112, MRPL53, NR1H2, CFAP45, MGAT5, FOXD2-AS1, CATSPERD, NME3, GALE, PHF1, CD4, GAS6, DNHD1, ZBED6, INPP5K, SLC9A5, MTMR9, ARHGEF19, ADAM15, WDR83OS, TTC39B, C3orf49, TMEM81,
RNF215, MCL1, ARHGEF1, NRXN2, CAMK2N2, RPLP0P2, ECM1, CDKL1, PFDN6, MIR1307, GPR162, LTC4S, DMAC1, RHOA, SLC4A8, ZBTB22, C19orf53, FAM131A, ATP8B2, HPCAL1, TINF2, MAFG-AS1, TARS2, EP400, PJA2,
PRRT2, PINK1, TSC2, MBNL1-AS1, MOSMO, NLRP1, LINC00667, TNFRSF1A, TPGS1, TMEM231, FBXW9, NRBP1, CAMTA2, LOC100286925, PDIA6, TBC1D17, MBTPS1, ENO3, DENND4B, HPD, THADA, ZEB1-AS1, TEX19, NCAPD2, CRTC2,
TREX1, PPFIBP1, RRAS, LOC100506860, KHDC1, WDR83, FLYWCH1, MTF1, NUCB1, PDZD7, KLHDC8B, HMGXB3, IMPA2, NAV1, SAMD15, TMPRSS9, VPS35L, ATP8B3, MAP1S, SHROOM1, SLC20A1, CAMKK1, SLC35B2, UBAC2, HIF1A-AS2,
TUFM, SLC25A10, PPP1R35, INO80B-WBP1, CD99L2, CCDC85B, MIR3656, ZRANB1, EYS, TWSG1, CNNM2, PRPH, B3GNT9, RAB13, GEMIN6, MICOS13, NYAP1, C1RL, SPAG8, CUL9, GAL3ST3, GLG1, SLC68A1, WDR5B, PKD1,
SNAPC3, FHL1, UHRF2, CALR, FTSJ3, CEP164, BNIP3, STK11, TMEM101, CC2D1B, UGGT1, LOC401010, RTN4RL2, LHB, SV2A, CSGALNACT1, MIR324, ZFC3H1, VSIG10L, LGALS1, METTL3, GLI4, NAGPA, GAS2L1, MIRLET7BHG,
PTGER4, LEPR, WNT5B, KIAA0930, WASF2, DDR2, STARD3, KLHL9, CSF1, SSC4D, IZUMO4, NOC2L, PRPF40B, S100A5, CENPBD2P, MIOS, MEGF6, PLA2G15, TNXB, RALBP1, LOC285819, RBM20, SLC39A14, CA9, COMMD6,
SPIRE1, AHCYL1, METTL17, KCTD14, WBP1, TMEM256, WDR24, KPNA1, KIAA0319L, SH3GL1, TIGD6, DHPS, HPSE, UBE4B, ALDH6A1, NFS1, CIAO1, KCNK7, TMEM179B, POMGNT1, SFI1, SEMA6C, FOXRED2, TUBB6, RPS15AP10,
TMEM256-PLSCR3, CUTC, EMILIN1, SPRED3, RIC8A, EIF4G3, DDOST, CORT, NOSIP, LOC100510710, CES3, SEMA6B, PMS2P9, JOSD2, SIDT2, EFEMP2, MIR4721, C1QL4, PLEKHH3, ROBO3, LOC283922, PTMS, ORAI1, SIRT6, CHD4,
EEIG2, PGAM1, CDH24, KCNN1, NDUFAF3, PYGO2, IFFO1, ZFYVE1, LMNA, FBXO6, TRPV2, FBXL2, CIT, COASY, KLF12, SLC38A2, CD2BP2, DDAH2, SAP130, RCCD1, FHOD1, ATXN2, NDE1, BIVM, PDE5A,
PPIL2, BCO2, VAPA, POTEKP, MYLK3, LOC145837, GOLGA3, LOC155060, CDC37L1, LOXL3, TACR2, PLOD1, RBM26, COL1A1, DNMT3B, TRAPPC1, MRPS21, AGGF1, COLGALT1, SUCLG2, SMPD5, CSF1R, CASKIN1, GBA1LP, HTR7P1,
EML2-AS1, FZR1, LOC100505666, MLLT11, TRAPPC4, ZEB1, RAB26, COG1, NXPE3, PITPNA-AS1, ODAD1, TUT1, OPN1SW, SLC25A1, STXBP5, PALLD, LOC100289092, CORO1C, EIF3I, CARS1, DLG4, PIANP, GPAM, NPB, ECSIT,
MC1R, ZNF595, NUMBL, RARS1, STXBP5-AS1, IFT74, KANK2, ZBTB7A, ASH1L, PRKAG1, NPIPA3, LAMP1, TMED7, ARL13A, TPM4, NIT1, DEPP1, LZTR1, DNASE1L1, FTL, RPAP1, DCST2, EXTL3, CLTCL1, HSPBP1,
SPON2, EPS8, SAMD4B, NPIPA2, LOC100128908, SSC5D, CARM1, PLXDC1, AAMDC, TBC1D16, ZNF815P, NFIC

Low expression (835):
ANKIB1 KRIT1 NEIL3 C9orf43 MELTF-AS1 ODR4 ZXDA PRX DHRS12 CASP3 MAGIX ZNF552 GAS2L3 NVL MELTF FBXO28 NANOS1 NPEPL1 RHBDD1 PARP12 ST20-MTHFS RABGAP1L FBXO3 PJA1 EBP
RIOX1 CYP2R1 RBM18 WNT3 EEF1AKMT1 MTHFS BAG1 SRSF6 CDKN2AIP ZNF555 HMGB3 RC3H1 PSIP1 CYP2U1 MT-TL1 ABRACL EFNB1 KIF21B AK4 FOXN3 TRPM7 THUMPD2 MIR564 CLN6 IFT27
ZNF587B TRAPPC11 PRIMPOL ZNF92 GCLC BMP8B CASP2 ZSCAN16 IMMP1L SMG7 FIGNL1 UFSP2 ZNF22-AS1 ANKRD19P ESF1 ALG5 CHCHD10 SLC38A1 TYW5 MYD88 PITPNM1 LINC00847 NSD1 SNORD16 UFM1
RRP15 LMF1 ZNF558 SFT2D2 ZNF280D PBX4 TYW1 PAXX TYW1B DDRGK1 EIF3J BPHL SLC16A6 LOC400099 ZNF107 CENPU DDHD1 DENND1B STK35 CLTRN INPP1 GLUL FGFR4 SCYL3 ZSCAN25
GORAB POGK ZMYM5 STX6 TEC MMP24 ZDHHC13 FRG1 BRCC3 H2BC7 SPATA32 PDHX ZNF514 MT-TV HYCC2 ADNP NDUFS3 TMEM42 MMP11 UTP25 RBM41 ARHGEF3 MRM2 LINC02901 MOB4
NIPAL1 ORC5 ZNG1B TXK NFYC PRG4 RCOR3 CD101 MTCH2 SLC12A7 INTS7 OTX1 UBAP2 UTP14C ANKRD36BP1 ZNF57 NCOA5 SMYD2 COP1 TRA2A API5 PRELID3B NOP56 RAB3GAP2 DYDC2
NETO2 IRF5 LAP3 XPA STOM GPC2 FLVCR1 CDC42EP3 RO60 WDR31 KCNMB3 IL17D ALG11 LINS1 LOC728613 MGA EZR APLF TSPAN18 SLC25A4 DNAJC15 LEKR1 UBOX5-AS1 TPR ZNF22
SBDSP1 PATJ NHLRC3 MTA3 MRRF RAB11FIP1 RNF38 GRB10 UCP2 GOLGA2P5 ARFGAP2 ARL14EP GALNT12 BAZ2B ZNF77 KLHL31 PTGFRN POMT1 TOR1AIP1 CDC73 RSPO1 MGME1 ZNF117 FZD6 COG6
NMB POLE3 TNFRSF11A CABLES1 AQP11 RNF6 HIVEP3 NDUFAF5 LHX4 LINC01816 ING2 NAPB CCDC122 FAM217B PIGC CEL RWDD4 MTMR1 METTL18 SLC67A2 APH1B NT5C3A QNG1 INTS6 SPHAR
PCNA CENPL PCF11 MT-TF TESMIN CAPRIN1 LRRC57 XPO4 ZNF510 SUSD1 TNFRSF10A-DT APTX GATM TMCO1 TMEM17 MAPRE1 PLAGL2 PRPF40A MIR3651 TLK1 FAM86C2P LOC145783 KAT14 CHCHD3 MID1IP1
CNDP2 PTPN3 SNORD67 PLAAT3 FAM169A UCHL5 HHEX HAT1 USP50 TMEM150C AEN CPLANE1 NRARP ZMYND12 RRAGA GCA HMGN1 MRPS14 ORMDL1 ZC3H8 ZNF525 KLHL23 ANGEL2 SNORA84 MPZL1
RGS16 CTSZ NEMP2 ACADS ZNF554 ARSG LOC100507656 SS18 ZNF219 SDHAP3 HOMEZ POLR3F PLD6 ZCCHC3 PTPMT1 ATP6V1G1 BTBD6 N4BP2L2 TXNL4A PIK3C2B GSTM3 ST7-OT3 VPS4B MPC2 NAT10
ZNF273 GTPBP10 ST7-AS2 ARSD TRIM59 SEC62 HTATIP2 SGCE LIN7C SH3YL1 ZSCAN21 LOC100506083 MPHOSPH8 CEP350 NKD2 ST7 PHOSPHO2-KLHL23 TRMT6 DIS3L TIPRL UCK2 DCTD YTHDF1 ZNF271P H2AJ
AIDA TBC1D22B N4BP3 SNORD102 TP53RK PNO1 GLRX2 RPS6KA2 RNASEH2B TP53BP2 BOK SMIM19 PUS7 NINL SUMO3 GAS5-AS1 MIR3658 STX1B BRCA2 FNBP4 PRMT3 ADD3-AS1 LOC100507217 AMBRA1 PSMC3
KCTD1 COMMD9 PSMD5 DNAJA1 YPEL3 CLGN CMTM7 UBE2Q2 LOC202181 TTC17 CFAP97 PCNA-AS1 RFTN2 UBOX5 DGKE POLE2 DDX31 MAGT1 UBB VPS36 FAM24B-CUZD1 SNORD57 SNORD86 PBDC1 USPL1
PEG10 B3GNT5 RMRP SNX9 RAB4A SKIDA1 ZNF761 RABEPK E2F8 ETV1 ZNF138 ADD3 RASL11B FAM133B HES1 PSMG3-AS1 R3HCC1L MTSS1 ZNF766 TMEM217 CHST7 HARBI1 PRDX6 HPDL NSRP1
SAP18 NAA16 MT-TQ METTL21A LOC441124 RBM4 STEEP1 KBTBD4 LOC389247 PET117 GTF3A TASP1 RABL3 ZBED8L SLC25A12 PDS5B MED4 ZNF875 PARD6B DDN ATG4B TNFRSF10A C18ORF21 BACH2 JUP
AKAP9 ACSS1 ZNF281 ACBD6 ACAA2 MRPS17 NUP210 CYCS NFYC-AS1 SEC23B GINS1 PRR5 MIR573 SNORA20 DMC1 PLEKHA5 HERC5 PRR5-ARHGAP8 BROX LOC100049716 N4BP2L1 ARL5A TMBIM4 ING3 STON2
ZDHHC9 LSM8 POU2F1 HCG11 SLC46A3 HSBP1L1 EPS8L1 DNAJC24 SNORD81 MARS2 NSL1 CNPPD1 MAPKAPK5 MGAT4A FN3K DNAJC2 RNF207 IFT88 MKKS PAXIP1-AS2 ZNF69 SNRPB2 SLC16A8 MIR1204 ZNF195
FAM86C1P ATP9B CEP44 ARL10 CD46 TADA1 TRIM69 SNORA27 IRAK4 COL4A4 PRRC2C RMI1 SPCS3 NXT1 LOC339666 KLHL35 TNFRSF19 GULP1 TGIF2 AFAP1L2 GFOD3P MICU2 NUDT15 ZMYM2 ATP7B
TBC1D20 SLC31A1 ERICH6 LOC100506562 ZNF600 FBXO10 CRCP HOOK1 FAM185A ACTR3C CACYBP TMEM97 NAMPT RASD1 TSEN15 ZNF480 TTC23L ZNF561-AS1 AMOT HSPE1-MOB4 CGAS KMT5B ASNSD1 ERV3-1 THAP5
ZNF620 IDH3B PCDHB14 LINC00467 MBP ARL4C ZNF431 NUCLEOLIN IMPACT ATP5MF-PTCD1 AAGAB MRPL48 PROSER1 PTDSS1 LOC100289495 AARSD1 H4C16 RAB11FIP4 PPIG UBE2F TMEM25 GFI1 SNX4 GZF1 ISCA1
MTERF1 CNOT4 DCAF6 SLC25A25-AS1 RCHY1 CFLAR-AS1 LOC100294145 FIRRM RNF157-AS1 ERCC6L2-AS1 CRLS1 ADNP2 NAAA CCDC88C SLC45A3 DOK3 MAP6D1 ABCA11P PRXL2A PPIE LRIG1 ADORA2B CDK8 CYP4V2 VAPB
LUC7L2 EPC2 SNORA2C ASB7 LOC100506023 ARNT2 ZDHHC20 COX19 SMKR1 MPHOSPH10 BPNT1 LYPLAL1 NANP C10orf143 CCDC91 GGCT RP9 HSPD1 TLCD2 ALDH9A1 CCNJ ZNF430 SACK1H UNC79 ISOC2
CBY3 MINDY2 ALDH2 ZNF398 SLC13A3 GPR35 EXOSC8 RNF2 KLHL20 STMN3 RBBP6 LPGAT1 TRAF6 GPATCH2 MRPL30 ZNF254 GAS5 SLC22A5 AIFM2 NUP160 SLC22A23 YOD1 MT-TI TP53I11 RSBN1L
ALG2 HFE TMEM52 SNORA75 LOC648987 TAF7 BRK1 AKR1B1 USP37 MFSD8 PMS1 ZNF408 OCIAD2 VGF MRPL42P5 LOC283038 ZC3HAV1 PPP2R5A FBXL22 TRIM14 NDUFA5 FBXO27 SLC12A9 ZNF484 SHROOM2
ZNF845 MPL RFC3 CIB2 PANK2 PAXIP1 SLC35E3 ZFAND5 DIPK1B TRMO LOC643072 PLEKHG1 NFE2L2 CBX3 TBL2 DDX19B LOC100129148 NOPCHAP1 ULK2 FZD3 WBP4 LOC389765 FASTKD5 NDUFAF6 C21orf91-OT1
MAD2L1BP ERP44 SAFB HERC2P9 RPPH1 LOC646762 ZC3H15 AMER1 HAUS1 HDHD3 MRPL15 HSPA2 FBXO8 ZNF669 LYSMD2 POMZP3 DNPEP DNM3 LOC653712 DSG2 DDI2 ATP5MF ABHD17C CCNDBP1 ADM
MRPL1 IDH3A DTL ANKRD6 LINC00957 MAPK8IP2 CNIH4 HIPK3 PPM1H ZBTB33 ZNF468 SMC5 SLC19A2 ZNF24 PRKAG2 NOL8 SUGT1P3 DEGS1 FLJ44635 RIF1 HSD17B12 EBAG9 NRG4 MRPS31 RBBP8
RPS6KB2 PTMA RABL6 ZNF836 MUC20 MARVELD2 CHDH SUCLA2 PAXIP1-DT ALKBH3 AS3MT PIGX ABHD3 MIR4700 TMEM198 ALMS1P1 NFX1 NUP35 PPP1R10 LGALSL NRL GABPB1 OVOL3 FASTKD1 ZSWIM5
SELENOI PPP6C HSD17B10 MT-TE AFG2B VPS50 DHX9 ZC2HC1C C1QTNF3-AMACR GUF1 VWA1 MTMR10 VPS29 CCDC73 GDPGP1 HNRNPA1L2 TBCK TTYH1 CYP1B1 ZNF396 TIMM21 RIPK4 RNFT1 DHX40 METTL13
THSD1P1 SLC29A2 COQ10B IRF2 AHR C11orf65 INO80D MYC SNORD79 E2F3 CEACAM19 GSAP ZNF671 RDH13 CMA1 ZNF765 HSD17B8 JPX NDRG2 MAPK11 RNF43 TOMM5 CFLAR LRP2BP PAN3
CRY2 CCT6B PTCD1 IARS2 BICDL1 BCLAF1 LTO1 SHF PSMF1 ZBTB6 ANKRD46 TATDN2 METTL2B RHOBTB1 MRS2 DPP7 DDX5 ULBP1 C6orf163 SULF2 FBXO15 DCAF12 CASD1 SLC16A14 ARPC1B
ZNF613 LOC100131655 ZNF137P H2AC17 PRKAR1B DYRK1B USP12 CXADR PCDH1 NFATC1
